# PMC4997237 F14

Organism: Homo sapiens
Source: Enrichr library PFOCR Pathways 2023
Set type: genes read from a pathway figure of a published paper
Resource: https://pfocr.wikipathways.org/

Genes (14):
RPS2, ELF5, GRB2, ELF3, RPL18, RPL4, ELF4, RPL35, RPL15, ATM, GSN, EIF3F, RPL27A, RPL27

Study: PMC4997237
